Organism: Homo sapiens
Source: Enrichr library PFOCR Pathways 2023
Set type: genes read from a pathway figure of a published paper
Resource: https://pfocr.wikipathways.org/

Genes (14):
- CREBBP (CREB binding lysine acetyltransferase)
- CSF3R (colony stimulating factor 3 receptor)
- CCND3 (cyclin D3)
- MYC (MYC proto-oncogene, bHLH transcription factor)
- CSF2RB (colony stimulating factor 2 receptor subunit beta)
- STAM (signal transducing adaptor molecule)
- IRF9 (interferon regulatory factor 9)
- PTPN6 (protein tyrosine phosphatase non-receptor type 6)
- CISH (cytokine inducible SH2 containing protein)
- SPRED2 (sprouty related EVH1 domain containing 2)
- SPRY1 (sprouty RTK signaling antagonist 1)
- CSF2RBP1 (CSF2RB pseudogene 1)
- PIM1 (Pim-1 proto-oncogene, serine/threonine kinase)
- EPOR (erythropoietin receptor)

Set: PMC3412720 F3
Study: PMC3412720
